Kinase: CAMK2D (calcium/calmodulin dependent protein kinase II delta)
Species: Homo sapiens
Database: KEA3, STRING library
Content: functional partners from STRING

Associated proteins (1039):
A1BG-AS1, AAK1, ABI1, ABI2, ABL1, ABL2, ACAD11, ACTB, ACTG1, ACTN1, ACTN2, ACTN3, ACTN4, ACTR1B, ACVR2A, ACVR2B, ACVRL1, ACYP1, ADCK1, ADCY1, ADCY2, ADCY3, ADCY4, ADCY5, ADCY6,
ADCY7, ADCY8, ADCY9, ADGRL4, ADI1, ADRB1, ADRB3, AGL, AIF1, AIF1L, AKAP5, AKAP6, AKAP9, AKT1, AKT2, AKT3, AMER1, AMHR2, ANAPC11, ANK2, ANK3, ANKRD36C, AP2A2, APBA1, APBA2,
APBA3, APOBEC2, APP, APPBP2, ARC, ARGLU1, ARHGAP32, ARHGAP33, ARHGAP6, ARHGDIG, ARR3, ARRB1, ARRB2, ARSJ, ARVCF, ASAH1, ASB7, ASPH, ASXL1, ATF1, ATF2, ATF4, ATF6B, ATF7, ATF7IP,
ATG7, ATL2, ATP11A, ATP13A2, ATP13A3, ATP2A1, ATP2A2, ATP2A3, ATP2B1, ATP6AP1, ATP6V1E1, ATP6V1E2, ATXN2, ATXN2L, AURKB, AXIN1, AXL, BAP1, BCL2L1, BCL9L, BCOR, BDNF, BIRC6, BLK, BMPR1B,
BMPR2, BOD1L1, BRAF, BTF3, C1QB, CABP1, CABP2, CABP4, CABP5, CABP7, CACNA1A, CACNA1B, CACNA1C, CACNA1D, CACNA1E, CACNA1F, CACNA1G, CACNA1H, CACNA1I, CACNA1S, CACNA2D1, CACNA2D2, CACNA2D3, CACNA2D4, CACNB1,
CACNB2, CACNB3, CACNB4, CACNG1, CACNG2, CACNG3, CACNG4, CACNG5, CACNG6, CACNG7, CACNG8, CALB1, CALB2, CALCA, CALM1, CALM2, CALM3, CALML3, CALML4, CALML5, CALML6, CALN1, CAMK1, CAMK1D, CAMK1G,
CAMK2A, CAMK2B, CAMK2G, CAMK2N1, CAMK2N2, CAMK4, CAMSAP1, CAPN1, CAPN11, CAPN2, CAPN3, CAPN5, CAPN6, CAPN8, CAPN9, CAPZA1, CAPZA2, CAPZB, CARD10, CARD11, CARD14, CASK, CASP2, CASR, CAVIN2,
CCNB1, CD2AP, CD5, CDC20, CDC25B, CDC25C, CDC34, CDC42, CDC42BPA, CDC42BPB, CDC42BPG, CDK1, CDK13, CDK15, CDK16, CDK17, CDK18, CDK2, CDK3, CDK4, CDK5, CDK5RAP3, CDK6, CDK7, CDKL3,
CETN1, CETN2, CETN3, CFL1, CGRRF1, CHD8, CHP1, CHP2, CHPF2, CHRM1, CHRM2, CHRM3, CHRM4, CHRM5, CHSY1, CIB1, CIB2, CIB3, CIB4, CIRSR, CIT, CLASP2, CLK2, CLSTN1, CLSTN2,
CLTA, CLTC, CLXN, CNIH1, CNIH2, CNIH3, CNKSR2, COMMD7, COPB2, COQ5, CORO2B, CPLX2, CPLX3, CREB1, CREB3, CREB3L1, CREB3L2, CREB3L3, CREB3L4, CREB5, CREBBP, CREM, CRIP3, CSK, CSMD1,
CTF1, CTNNA1, CTNNA2, CTNNA3, CTNNAL1, CTNND1, CUL7, CUX1, CYBB, CYFIP1, CYFIP2, DACT2, DBI, DBNL, DCTN1, DCTN4, DCTN6, DDHD1, DEAF1, DFFA, DGCR8, DGKB, DICER1, DIDO1, DLG1,
DLG2, DLG3, DLG4, DLG5, DLGAP1, DLGAP2, DLGAP4, DLGAP5, DLK1, DLK2, DLL1, DLL3, DLL4, DMAC2, DMAC2L, DMD, DNAJC5B, DNER, DNMBP, DOCK7, DRC8, DRD1, DRD2, DST, DTNA,
DUSP23, DVL1, DVL2, DVL3, DYNC1H1, DYNC1LI1, DYNC1LI2, DYNLRB1, DZANK1, ECE2, ECHS1, EDNRA, EFCAB11, EFCAB13, EFCAB3, EFCAB6, EFCAB7, EFCAB9, EFEMP1, EFEMP2, EFNA3, EGF, EGR4, EHBP1, EIF4B,
EIF4G3, ELAVL1, ELK1, ENO3, EP300, EPAS1, EPB41L1, EPHA1, EPHA10, EPHA2, EPHA3, EPHA4, EPHA5, EPHA6, EPHA7, EPHA8, EPHB1, EPHB2, EPHB3, EPHB4, EPHB6, EPS8, EPS8L1, EPS8L2, EPS8L3,
ERBB2, ERCC6L, ERCC8, ERG, EYS, FAM167A, FARSB, FBLIM1, FBN1, FBN2, FBN3, FBXO43, FEZ2, FILIP1, FKBP1B, FKBP5, FLI1, FLII, FLNA, FLNB, FLNC, FMR1, FNDC3B, FOS, FOXO3,
FRK, FRMPD4, FSTL1, FXR1, FXR2, FYN, FZD5, FZD9, FZR1, GALK2, GAPDH, GAPDHS, GFOD1, GJA5, GJB4, GJD2, GLRX, GMEB1, GMEB2, GNA14, GNAI1, GNAL, GNAQ, GNB4, GNG12,
GNG3, GPD1L, GPRASP1, GPRC6A, GRB14, GRIA1, GRIA2, GRIA3, GRIA4, GRIK1, GRIK2, GRIK3, GRIK4, GRIK5, GRIN1, GRIN2A, GRIN2B, GRIN2C, GRIN2D, GRIN3A, GRINA, GRM1, GRM2, GRM3, GRM4,
GRM5, GRM6, GRM7, GRM8, GSK3A, GSK3B, GSPT2, GUCA1A, GUCA1B, GUCA1C, GUK1, H2AJ, HCFC1, HCK, HCN1, HDAC4, HDAC5, HDAC9, HES1, HIF1A, HIF3A, HNRNPA1, HOMER1, HPCA, HPCAL1,
HPCAL4, HRAS, HRH1, HSF1, HSPA13, HTR1A, HYCC1, IBSP, IFI27L2, IFNG, IFNGR1, IFNGR2, IGF1R, IL36R, INPP1, INPPL1, INS, INSR, INSRR, IPMK, IQGAP2, IRAK1BP1, IRAK4, ISYNA1, ITGA8,
ITGB1, ITGB2, ITGB3, ITGB6, ITGB7, ITGB8, ITPKA, ITPKC, ITPR1, ITPR2, ITPR3, JAG2, JAK1, JAK2, JUN, KANSL3, KAZN, KBTBD2, KCNA7, KCNH1, KCNH2, KCNH5, KCNH6, KCNH7, KCNIP1,
KCNIP2, KCNIP3, KCNIP4, KCNJ16, KCNMA1, KCNN1, KCNV2, KCTD4, KIAA2012, KIF3C, KIF6, KIFAP3, KLF2, KLF4, KPTN, KRAS, KSR1, KTN1, LAMC2, LBR, LCK, LDB3, LEF1, LGALS3, LIMA1,
LIN7A, LIN7B, LIN7C, LMTK2, LNX1, LONRF2, LONRF3, LRFN5, LRGUK, LRRFIP1, LRRFIP2, LRRK1, LRRK2, LYN, LYPD3, MAD1L1, MAGEB4, MAGED1, MAGI3, MAML1, MAP2, MAP2K1, MAP2K2, MAP2K3, MAP2K4,
MAP2K5, MAP2K6, MAP3K11, MAP3K20, MAP3K9, MAPK1, MAPK10, MAPK11, MAPK12, MAPK13, MAPK14, MAPK15, MAPK3, MAPK4, MAPK6, MAPK7, MAPK8, MAPK9, MAPKAPK2, MAPKAPK3, MAPT, MATN1, MATN2, MATN3, MATN4,
MBNL1, MBNL2, MDM2, MED13, MED13L, MED23, MEF2A, MEF2C, MEF2D, MESD, MGME1, MIB1, MIB2, MICAL2, MICAL3, MICU3, MOCS3, MOS, MPDZ, MPHOSPH8, MPP1, MPP2, MPP3, MPP4, MPP7,
MRPL9, MRPS26, MRPS27, MSRB3, MST1R, MTA2, MTCL1, MTHFD1L, MTPN, MUSK, MXD3, MYC, MYH6, MYH7, MYL1, MYL10, MYL11, MYL12A, MYL12B, MYL2, MYL3, MYL4, MYL5, MYL6, MYL6B,
MYL7, MYL9, MYLK, MYLK4, MYO5B, MYO6, MYOCD, N4BP2, NAALADL2, NACAD, NAE1, NALCN, NBR1, NCALD, NCKAP1, NCS1, NDUFB10, NECAB2, NEFL, NEFM, NEK2, NEK6, NEK7, NELL1, NELL2,
NEURL1, NEURL1B, NEURL4, NFAT5, NFATC2, NFATC2IP, NFATC3, NIM1K, NLGN1, NLGN2, NLGN3, NLGN4X, NOS1, NOS3, NOTCH1, NOTCH4, NPAS1, NPAS3, NPAS4, NPPA, NR1D2, NR2F2, NR4A1, NRAS, NRG3,
NRXN1, NRXN2, NRXN3, NTRK2, NTRK3, OCM, OCM2, OGT, OR4N5, PAK1, PAK2, PAK3, PAK4, PALS1, PALS2, PARP1, PARP2, PARP3, PARP4, PATJ, PCDH15, PCDH9, PCM1, PDE10A, PDE3A,
PDE3B, PDE4A, PDE4B, PDE4C, PDE4D, PDE7B, PDLIM3, PDLIM5, PDZD2, PER3, PEX5, PHACTR4, PHIP, PHKA1, PHKB, PI4KB, PICK1, PIK3C3, PIK3CA, PIK3CB, PIK3CD, PIK3CG, PIK3R3, PIP4K2B, PITPNA,
PJA2, PKMYT1, PLCB1, PLCB2, PLCB3, PLCB4, PLCD1, PLCG1, PLCG2, PLCXD1, PNMA8B, POLA2, PORCN, POTEE, POTEF, POTEI, POTEJ, PPFIA1, PPFIA2, PPFIA3, PPFIA4, PPFIBP1, PPM1L, PPP1CA, PPP1CB,
PPP1CC, PPP1R10, PPP1R14C, PPP1R1B, PPP1R2, PPP1R7, PPP1R8, PPP2R3C, PPP2R5E, PPP3CA, PPP3CB, PPP3CC, PPP3R1, PPP3R2, PRKAA1, PRKAA2, PRKACB, PRKACG, PRKAR1A, PRKAR2A, PRKAR2B, PRKCA, PRKCB, PRKCD, PRKX,
PRODH, PRODH2, PRR14, PSMA2, PSMA8, PTBP2, PTEN, PTK2, PTK2B, PTK6, PTP4A3, PTPN5, PTPRK, PURA, PVALB, RAB14, RAB1A, RAB23, RAB4B, RABEPK, RACGAP1, RAD51D, RAP1A, RAP1B, RASA1,
RASGRF1, RASGRF2, RBFOX2, RBM20, RCHY1, RCVRN, REC8, RELA, RHBDL3, RHOA, RIPK3, RIPK4, RNPS1, ROCK1, ROCK2, RORA, RPS18, RPS6KB1, RPS6KB2, RRAD, RRAS, RRAS2, RRM2, RTN4, RUFY3,
RYR1, RYR2, RYR3, SAE1, SAG, SAMD11, SARM1, SCAF8, SCGN, SCN1A, SCN1B, SCN2A, SCN3A, SCN4A, SCN4B, SCN5A, SCN7A, SCN8A, SCN9A, SCRN2, SCUBE1, SCUBE2, SGK1, SHANK1, SHANK2,
SIM1, SIM2, SLC10A3, SLC25A24, SLC37A3, SLC38A1, SLC4A10, SLC4A8, SLC6A3, SLC8A1, SLC8A3, SMC1A, SMC3, SMN1, SMTN, SMTNL1, SMTNL2, SNED1, SNN, SORBS1, SORBS2, SOX6, SPATA21, SPATA2L, SPECC1,
SPECC1L, SPOCK2, SPOCK3, SPRY1, SPTBN2, SPTBN4, SQSTM1, SRC, SRF, SRP72, SRPK1, SRPK2, SRSF1, SRSF2, SSH2, STAT1, STAT2, STIM1, STIM2, STIP1, STK11, STK24, STK25, STK26, STK3,
STK32A, STK4, STMN1, STMN4, STRAP, STX11, STX19, STX1A, STX1B, STX2, STX3, STX4, SUMO1, SUMO2, SUMO3, SUMO4, SVIL, SYN1, SYN2, SYN3, SYNE1, SYNGAP1, TANGO2, TAS1R1, TAS1R2,
TAS1R3, TBK1, TBL1X, TBL1XR1, TBX20, TCF7L1, TCF7L2, TCP1, TEN1-CDK3, TESC, TFCP2, TGFBR1, TGFBR2, THAP3, THPO, TIMD4, TIRAP, TLE1, TM7SF2, TMOD2, TMOD3, TMTC3, TNNC1, TNNC2, TNNI3K,
TNNT2, TNPO3, TP53INP1, TPM1, TRANK1, TRIM23, TRPV1, TRRAP, TSC1, TTC17, TTC5, TTN, TUBA1A, TUBA1B, TUBA1C, TUBA3C, TUBA3D, TUBA3E, TUBB, TUBB4A, TUBB4B, TUBB8, TUBB8B, TYR, UBA1,
UBA2, UBA3, UBA5, UBA6, UBA7, UBE2A, UBE2B, UBE2C, UBE2D1, UBE2D2, UBE2D3, UBE2D4, UBE2E1, UBE2E2, UBE2E3, UBE2G1, UBE2I, UBE2J1, UBE2K, UBE2L3, UBE2L6, UBE2N, UBE2O, UBE2R2, UBE2S,
UBE2T, UBE2U, UBE2W, UBE2Z, UBLCP1, UBN1, UBR5, UNC13A, UNC13B, UNC13C, UNC5B, UNG, UNK, USP13, USP32, VARS1, VCL, VIM, VPS53, VRK1, VRK2, VRK3, VSNL1, WASF2, WASF3,
WBP2, WDR17, WDR38, WNT1, WNT4, WNT5A, WNT6, YES1, YWHAE, ZFHX3, ZNF260, ZNF300, ZNF843, ZYX
